# acta2

Organism: Homo sapiens
Source: Harmonizome dataset GeneRIF Biological Term Annotations
Set type: biological term
Association: gene-biological term associations from literature-supported statements describing functions of genes
Measurement: association by literature curation

actin, alpha 2, smooth muscle, aorta. The protein encoded by this gene belongs to the actin family of proteins, which are highly conserved proteins that play a role in cell motility, structure and integrity. Alpha, beta and gamma actin isoforms have been identified, with alpha actins being a major constituent of the contractile apparatus, while beta and gamma actins are involved in the regulation of cell motility. This actin is an alpha actin that is found in skeletal muscle. Defects in this gene cause aortic aneurysm familial thoracic type 6. Multiple alternatively spliced variants, encoding the same protein, have been identified. [provided by RefSeq, Nov 2008] (NCBI Entrez Gene Database, 59)

Genes (10):
- ACTA2 (actin alpha 2, smooth muscle)
- ARHGEF3 (Rho guanine nucleotide exchange factor 3)
- COL3A1 (collagen type III alpha 1 chain)
- FBN1 (fibrillin 1)
- MYH11 (myosin heavy chain 11)
- PLOD1 (procollagen-lysine,2-oxoglutarate 5-dioxygenase 1)
- RHOA (ras homolog family member A)
- SLC2A10 (solute carrier family 2 member 10)
- TGFBR1 (transforming growth factor beta receptor 1)
- TGFBR2 (transforming growth factor beta receptor 2)
